Phenotype: preweaning lethality, complete penetrance (part 5 of 5)
Species: Mus musculus
Database: Mouse Genome Informatics, Mammalian Phenotype annotations of single-gene genotypes
Description: death of all organisms of a given genotype in a population between fertilization and weaning age (Mus: approximately 3-4 weeks of age)
Identifier: MP:0011100
Synonyms: complete preweaning lethality
Parent terms: is a preweaning lethality
Child terms with annotated genes: prenatal lethality, complete penetrance (1928); lethality during fetal growth through weaning, complete penetrance (1342)
Further genes annotated only to more specific terms: 1886

Genes whose perturbation gives this phenotype, continued:
- Anapc15: Anapc15<tm1.1(KOMP)Vlcg>/Anapc15<tm1.1(KOMP)Vlcg>
- Tspyl1: Tspyl1<em1(IMPC)J>/Tspyl1<em1(IMPC)J>
- Ubp1: Ubp1<tm1b(KOMP)Mbp>/Ubp1<tm1b(KOMP)Mbp>
- Vps33a: Vps33a<em2(IMPC)Tcp>/Vps33a<em2(IMPC)Tcp>
- Orc6: Orc6<em1(IMPC)J>/Orc6<em1(IMPC)J>
- Gata2: Gata2<tm1b(KOMP)Wtsi>/Gata2<tm1b(KOMP)Wtsi>
- Nr2f1: Nr2f1<tm1.1(KOMP)Mbp>/Nr2f1<tm1.1(KOMP)Mbp>
- Bltp1: Bltp1<tm1b(EUCOMM)Hmgu>/Bltp1<tm1b(EUCOMM)Hmgu>
- Vcam1: Vcam1<tm2.1Roml>/Vcam1<tm2.1Roml> PMID:9322371
- Cubn: Cubn<tm1b(EUCOMM)Hmgu>/Cubn<tm1b(EUCOMM)Hmgu>
- Ilk: Ilk<tm1.1(KOMP)Vlcg>/Ilk<tm1.1(KOMP)Vlcg>
- Efl1: Efl1<em1(IMPC)Bay>/Efl1<em1(IMPC)Bay>
- Gak: Gak<em1(IMPC)Ccpcz>/Gak<em1(IMPC)Ccpcz>
- Ep400: Ep400<tm1b(EUCOMM)Hmgu>/Ep400<tm1b(EUCOMM)Hmgu>
- Washc2 (WASH complex subunit 2): Washc2<tm2b(KOMP)Wtsi>/Washc2<tm2b(KOMP)Wtsi>
- Srp72 (signal recognition particle 72): Srp72<em1(IMPC)Bay>/Srp72<em1(IMPC)Bay>
- Ndufb9: Ndufb9<tm1b(EUCOMM)Hmgu>/Ndufb9<tm1b(EUCOMM)Hmgu>
- Fcho2: Fcho2<tm1b(EUCOMM)Hmgu>/Fcho2<tm1b(EUCOMM)Hmgu>
- Dach1: Dach1<tm1b(KOMP)Wtsi>/Dach1<tm1b(KOMP)Wtsi>
- Mapk1: Mapk1<tm1a(EUCOMM)Wtsi>/Mapk1<tm1a(EUCOMM)Wtsi>
- Jag2: Jag2<tm1b(KOMP)Wtsi>/Jag2<tm1b(KOMP)Wtsi>
- Top2b: Top2b<em1(IMPC)Mbp>/Top2b<em1(IMPC)Mbp>
- Stxbp2: Stxbp2<tm1Bdic>/Stxbp2<tm1Bdic> PMID:22694344
- Fgfr1: Fgfr1<tm1.1(KOMP)Vlcg>/Fgfr1<tm1.1(KOMP)Vlcg>
- Zmym2: Zmym2<em1(IMPC)Bay>/Zmym2<em1(IMPC)Bay>; Zmym2<em1(IMPC)J>/Zmym2<em1(IMPC)J>
- Adss2: Adss2<tm1b(EUCOMM)Wtsi>/Adss2<tm1b(EUCOMM)Wtsi>
- Drc4 (dynein regulatory complex subunit 4): Gas8<em1(IMPC)Bay>/Gas8<em1(IMPC)Bay>
- Gnpda1: Gnpda1<tm1b(KOMP)Mbp>/Gnpda1<tm1b(KOMP)Mbp>
- Tpr (translocated promoter region, nuclear basket protein): Tpr<tm2b(EUCOMM)Wtsi>/Tpr<tm2b(EUCOMM)Wtsi>
- Ehmt1: Ehmt1<tm1b(EUCOMM)Hmgu>/Ehmt1<tm1b(EUCOMM)Hmgu>
- Ubap2l: Ubap2l<em1(IMPC)Bay>/Ubap2l<em1(IMPC)Bay>
- Gpatch1: Gpatch1<em1(IMPC)Wtsi>/Gpatch1<em1(IMPC)Wtsi>
- Pbx3: Pbx3<tm1b(EUCOMM)Wtsi>/Pbx3<tm1b(EUCOMM)Wtsi>
- Kdm8: Kdm8<tm1Tasu>/Kdm8<tm1Tasu> PMID:22241836; Kdm8<tm1b(EUCOMM)Wtsi>/Kdm8<tm1b(EUCOMM)Wtsi>
- Sec24d: Sec24d<em1(IMPC)Rbrc>/Sec24d<em1(IMPC)Rbrc>
- Mphosph10 (M-phase phosphoprotein 10 (U3 small nucleolar ribonucleoprotein)): Mphosph10<em1(IMPC)J>/Mphosph10<em1(IMPC)J>
- Eya4: Eya4<tm1b(KOMP)Wtsi>/Eya4<tm1b(KOMP)Wtsi>
- Phactr4 (phosphatase and actin regulator 4): Phactr4<em1(IMPC)Hmgu>/Phactr4<em1(IMPC)Hmgu>
- Aamp: Aamp<em1(IMPC)J>/Aamp<em1(IMPC)J>
- Mrps12: Mrps12<em1(IMPC)Bay>/Mrps12<em1(IMPC)Bay>
- Slc25a11: Slc25a11<em1(IMPC)Mbp>/Slc25a11<em1(IMPC)Mbp>
- Gapdh: Gapdh<m1Neu>/Gapdh<m1Neu> PMID:2040452; Gapdh<m2Neu>/Gapdh<m2Neu> PMID:2040452; Gapdh<m3Neu>/Gapdh<m3Neu> PMID:2040452; 8 more
- Tecr: Tecr<em1(IMPC)Rbrc>/Tecr<em1(IMPC)Rbrc>
- Ryk: Ryk<em1(IMPC)Mbp>/Ryk<em1(IMPC)Mbp>
- Ddx39a: Ddx39a<tm1b(KOMP)Wtsi>/Ddx39a<tm1b(KOMP)Wtsi>
- Nudcd2: Nudcd2<em1(IMPC)Bay>/Nudcd2<em1(IMPC)Bay>
- Oxa1l: Oxa1l<em1(IMPC)Bay>/Oxa1l<em1(IMPC)Bay>
- Knl1: Knl1<tm1b(EUCOMM)Hmgu>/Knl1<tm1b(EUCOMM)Hmgu>
- Mrpl44 (mitochondrial ribosomal protein L44): Mrpl44<em1(IMPC)J>/Mrpl44<em1(IMPC)J>
- Got2: Got2<em1(IMPC)Mbp>/Got2<em1(IMPC)Mbp>
- Eomes: Eomes<tm1b(EUCOMM)Wtsi>/Eomes<tm1b(EUCOMM)Wtsi>
- Col11a1: Col11a1<em1(IMPC)Bay>/Col11a1<em1(IMPC)Bay>
- Exoc3l4: Exoc3l4<em1(IMPC)J>/Exoc3l4<em1(IMPC)J>
- B3galt6: B3galt6<em2(IMPC)Tcp>/B3galt6<em2(IMPC)Tcp>
- Pomt1: Pomt1<Gt(OST194127)Lex>/Pomt1<Gt(OST194127)Lex>
- Gins4: Gins4<tm1b(EUCOMM)Hmgu>/Gins4<tm1b(EUCOMM)Hmgu>
- Nae1: Nae1<tm1b(EUCOMM)Wtsi>/Nae1<tm1b(EUCOMM)Wtsi>
- Scamp5: Scamp5<tm1.1(KOMP)Vlcg>/Scamp5<tm1.1(KOMP)Vlcg>
- Cactin: Cactin<em1(IMPC)Ccpcz>/Cactin<em1(IMPC)Ccpcz>
- Bcs1l: Bcs1l<tm1.1(KOMP)Vlcg>/Bcs1l<tm1.1(KOMP)Vlcg>
- Exoc3l2: Exoc3l2<tm1b(KOMP)Wtsi>/Exoc3l2<tm1b(KOMP)Wtsi> PMID:29539633; Exoc3l2<em1(IMPC)J>/Exoc3l2<em1(IMPC)J>
- Elac2: Elac2<tm1b(EUCOMM)Wtsi>/Elac2<tm1b(EUCOMM)Wtsi>
- Cxadr: Cxadr<em1(IMPC)Mbp>/Cxadr<em1(IMPC)Mbp>
- Prdm12: Prdm12<tm2b(EUCOMM)Hmgu>/Prdm12<tm2b(EUCOMM)Hmgu>
- Sart3: Sart3<em1(IMPC)Bay>/Sart3<em1(IMPC)Bay>
- Aars1 (alanyl-tRNA synthetase 1): Aars1<em1(IMPC)Bay>/Aars1<em1(IMPC)Bay>
- Adsl: Adsl<tm1b(KOMP)Wtsi>/Adsl<tm1b(KOMP)Wtsi>
- Rpe: Rpe<em1(IMPC)Mbp>/Rpe<em1(IMPC)Mbp>
- Chd4: Chd4<tm1b(EUCOMM)Wtsi>/Chd4<tm1b(EUCOMM)Wtsi>
- Hdlbp: Hdlbp<em1(IMPC)H>/Hdlbp<em1(IMPC)H>
- Bnip1: Bnip1<tm2b(KOMP)Wtsi>/Bnip1<tm2b(KOMP)Wtsi>
- Ddx55: Ddx55<tm1a(EUCOMM)Wtsi>/Ddx55<tm1a(EUCOMM)Wtsi>
- Atp5mg: Atp5mg<tm1b(EUCOMM)Hmgu>/Atp5mg<tm1b(EUCOMM)Hmgu>
- Exoc2: Exoc2<em1(IMPC)J>/Exoc2<em1(IMPC)J>
- Runx1t1: Runx1t1<tm1b(EUCOMM)Hmgu>/Runx1t1<tm1b(EUCOMM)Hmgu>
- Eloa: Eloa<em1(IMPC)Mbp>/Eloa<em1(IMPC)Mbp>
- Zfp638: Zfp638<em1(IMPC)J>/Zfp638<em1(IMPC)J>
- Tsg101: Tsg101<tm1b(EUCOMM)Hmgu>/Tsg101<tm1b(EUCOMM)Hmgu>
- Sppl3: Sppl3<em1(IMPC)Bay>/Sppl3<em1(IMPC)Bay>
- 1700067K01Rik: 1700067K01Rik<tm2a(KOMP)Wtsi>/1700067K01Rik<tm2a(KOMP)Wtsi>
- Polr1b: Polr1b<em1(IMPC)Tcp>/Polr1b<em1(IMPC)Tcp>
- Ndufa9: Ndufa9<em1(IMPC)J>/Ndufa9<em1(IMPC)J>
- Tkt: Tkt<em1(IMPC)H>/Tkt<em1(IMPC)H>
- Ddx23: Ddx23<em1(IMPC)Wtsi>/Ddx23<em1(IMPC)Wtsi>
- Rptor: Rptor<tm1Lex>/Rptor<tm1Lex>; Rptor<tm2b(EUCOMM)Wtsi>/Rptor<tm2b(EUCOMM)Wtsi>
- Yeats2: Yeats2<em1(IMPC)J>/Yeats2<em1(IMPC)J>
- Parva (parvin, alpha): Parva<em1(IMPC)Ccpcz>/Parva<em1(IMPC)Ccpcz>
- Chaf1b: Chaf1b<tm1b(EUCOMM)Hmgu>/Chaf1b<tm1b(EUCOMM)Hmgu>
- Nek7 (NIMA (never in mitosis gene a)-related expressed kinase 7): Nek7<tm1Mot>/Nek7<tm1Mot> PMID:20473324; Nek7<tm1b(EUCOMM)Hmgu>/Nek7<tm1b(EUCOMM)Hmgu>
- Pdxk: Pdxk<tm1a(EUCOMM)Wtsi>/Pdxk<tm1a(EUCOMM)Wtsi>
- Vps25: Vps25<tm1.1(KOMP)Vlcg>/Vps25<tm1.1(KOMP)Vlcg>
- Carm1: Carm1<tm1Mtb>/Carm1<tm1Mtb> PMID:35736367; Carm1<tm1b(EUCOMM)Hmgu>/Carm1<tm1b(EUCOMM)Hmgu>; Carm1<m9Bei>/Carm1<m9Bei> PMID:35736367
- Pgs1: Pgs1<tm1b(EUCOMM)Hmgu>/Pgs1<tm1b(EUCOMM)Hmgu>
- Six1: Six1<em1(IMPC)Mbp>/Six1<em1(IMPC)Mbp>
- Cul2: Cul2<em1(IMPC)H>/Cul2<em1(IMPC)H>
- Eef1d: Eef1d<em1(IMPC)Mbp>/Eef1d<em1(IMPC)Mbp>
- Apoca: Apoca/Apoca PMID:7035547
- Pyroxd1: Pyroxd1<tm1b(KOMP)Wtsi>/Pyroxd1<tm1b(KOMP)Wtsi>
- Utp4: Utp4<em1(IMPC)J>/Utp4<em1(IMPC)J>
- Denr: Denr<tm1b(KOMP)Wtsi>/Denr<tm1b(KOMP)Wtsi>
- Ldb3 (LIM domain binding 3): Ldb3<tm2b(EUCOMM)Hmgu>/Ldb3<tm2b(EUCOMM)Hmgu>
- Pax5: Pax5<tm1b(EUCOMM)Wtsi>/Pax5<tm1b(EUCOMM)Wtsi>
- Mipep: Mipep<em1(IMPC)Mbp>/Mipep<em1(IMPC)Mbp>
- Usp50: Usp50<tm1(KOMP)Vlcg>/Usp50<tm1(KOMP)Vlcg>
- Mrps22: Mrps22<tm1.1(KOMP)Vlcg>/Mrps22<tm1.1(KOMP)Vlcg>
- Polr2l: Polr2l<em1(IMPC)J>/Polr2l<em1(IMPC)J>
- Tgfbr3: Tgfbr3<em1(IMPC)Mbp>/Tgfbr3<em1(IMPC)Mbp>
- Alg2 (ALG2 alpha-1,3/1,6-mannosyltransferase): Alg2<tm1.1(KOMP)Vlcg>/Alg2<tm1.1(KOMP)Vlcg>; Alg2<tm1Lex>/Alg2<tm1Lex>
- Pcx: Pcx<tm1b(EUCOMM)Wtsi>/Pcx<tm1b(EUCOMM)Wtsi>
- Aldh1a3: Aldh1a3<tm1b(KOMP)Wtsi>/Aldh1a3<tm1b(KOMP)Wtsi>
- Gars1: Gars1<em1(IMPC)Tcp>/Gars1<em1(IMPC)Tcp>
- Stag1: Stag1<em1(IMPC)Mbp>/Stag1<em1(IMPC)Mbp>
- Ddx51: Ddx51<tm1a(KOMP)Wtsi>/Ddx51<tm1a(KOMP)Wtsi>
- Psip1: Psip1<em1(IMPC)J>/Psip1<em1(IMPC)J>
- Nadk2: Nadk2<tm1b(EUCOMM)Wtsi>/Nadk2<tm1b(EUCOMM)Wtsi>; Nadk2<em1(IMPC)J>/Nadk2<em1(IMPC)J>
- Fgd5: Fgd5<em1(IMPC)Mbp>/Fgd5<em1(IMPC)Mbp>
- Papss1: Papss1<em1(IMPC)Bay>/Papss1<em1(IMPC)Bay>
- Dusp12: Dusp12<em1(IMPC)Mbp>/Dusp12<em1(IMPC)Mbp>
- Pex14: Pex14<em1(IMPC)Bay>/Pex14<em1(IMPC)Bay>
- Hacd1: Hacd1<em1(IMPC)Mbp>/Hacd1<em1(IMPC)Mbp>
- Ppp2r3c: Ppp2r3c<em1(IMPC)H>/Ppp2r3c<em1(IMPC)H>
- Rint1: Rint1<tm1b(KOMP)Wtsi>/Rint1<tm1b(KOMP)Wtsi>
- Sprtn: Sprtn<tm1Yjm>/Sprtn<tm1.2Yjm> PMID:25501849
- Clcf1: Clcf1<tm1.1(KOMP)Vlcg>/Clcf1<tm1.1(KOMP)Vlcg>; Clcf1<em1(IMPC)J>/Clcf1<em1(IMPC)J>
- Lmna: Lmna<tm1b(EUCOMM)Wtsi>/Lmna<tm1b(EUCOMM)Wtsi>
- Esrp1: Esrp1<em1(IMPC)Mbp>/Esrp1<em1(IMPC)Mbp>
- Pcgf2: Pcgf2<tm1b(KOMP)Mbp>/Pcgf2<tm1b(KOMP)Mbp>
- Yae1d1: Yae1d1<tm1b(EUCOMM)Hmgu>/Yae1d1<tm1b(EUCOMM)Hmgu>
- l4Jus24: l4Jus24/l4Jus24
- Lars1: Lars1<tm1b(KOMP)Wtsi>/Lars1<tm1b(KOMP)Wtsi>
- Kctd15: Kctd15<tm1b(EUCOMM)Wtsi>/Kctd15<tm1b(EUCOMM)Wtsi>
- Myo1h: Myo1h<tm1b(KOMP)Wtsi>/Myo1h<tm1b(KOMP)Wtsi>
- Elavl2: Elavl2<em1(IMPC)J>/Elavl2<em1(IMPC)J>
- Smad3: Smad3<em1(IMPC)H>/Smad3<em1(IMPC)H>
- Sel1l: Sel1l<tm1e(KOMP)Wtsi>/Sel1l<tm1e(KOMP)Wtsi>
- Tada1 (transcriptional adaptor 1): Tada1<tm1b(KOMP)Wtsi>/Tada1<tm1b(KOMP)Wtsi>
- Ddx31: Ddx31<em1(IMPC)J>/Ddx31<em1(IMPC)J>
- Myo18a: Myo18a<tm1b(KOMP)Wtsi>/Myo18a<tm1b(KOMP)Wtsi>; Myo18a<tm1a(KOMP)Wtsi>/Myo18a<tm1a(KOMP)Wtsi> PMID:30737279
- Pde12: Pde12<tm1b(KOMP)Wtsi>/Pde12<tm1b(KOMP)Wtsi>
- Idi1: Idi1<tm1b(EUCOMM)Hmgu>/Idi1<tm1b(EUCOMM)Hmgu>
- Sdr9c7: Sdr9c7<em1(IMPC)Mbp>/Sdr9c7<em1(IMPC)Mbp>
- Clcc1: Clcc1<tm1b(KOMP)Mbp>/Clcc1<tm1b(KOMP)Mbp>
- Chmp3: Chmp3<tm1b(EUCOMM)Hmgu>/Chmp3<tm1b(EUCOMM)Hmgu>
- Etfb: Etfb<em1(IMPC)Hmgu>/Etfb<em1(IMPC)Hmgu>
- Eng: Eng<em1(IMPC)Mbp>/Eng<em1(IMPC)Mbp>
- Prim1: Prim1<em1(IMPC)J>/Prim1<em1(IMPC)J>
- Maea: Maea<tm1b(EUCOMM)Wtsi>/Maea<tm1b(EUCOMM)Wtsi>
- Plpp3: Plpp3<tm1b(EUCOMM)Hmgu>/Plpp3<tm1b(EUCOMM)Hmgu>
- Gspt1: Gspt1<em1(IMPC)Bay>/Gspt1<em1(IMPC)Bay>
- D930028M14Rik: D930028M14Rik<tm1a(EUCOMM)Wtsi>/D930028M14Rik<tm1a(EUCOMM)Wtsi>
- Rev3l: Rev3l<tm1b(EUCOMM)Hmgu>/Rev3l<tm1b(EUCOMM)Hmgu>
- Larp1: Larp1<em1(IMPC)Mbp>/Larp1<em1(IMPC)Mbp>
- Aph1a: Aph1a<tm1b(KOMP)Mbp>/Aph1a<tm1b(KOMP)Mbp>
- Uox (urate oxidase): Uox<em1(IMPC)Ccpcz>/Uox<em1(IMPC)Ccpcz>
- Ubap1: Ubap1<tm1a(EUCOMM)Wtsi>/Ubap1<tm1a(EUCOMM)Wtsi>
- Rab34: Rab34<tm1b(EUCOMM)Hmgu>/Rab34<tm1b(EUCOMM)Hmgu>
- Fus: Fus<tm1.1(KOMP)Vlcg>/Fus<tm1.1(KOMP)Vlcg>
- Slc52a2: Slc52a2<tm1.1(KOMP)Vlcg>/Slc52a2<tm1.1(KOMP)Vlcg>
- Armc2: Armc2<tm1b(EUCOMM)Hmgu>/Armc2<tm1b(EUCOMM)Hmgu>
- Idh3a: Idh3a<em1(IMPC)Kmpc>/Idh3a<em1(IMPC)Kmpc>
- Fastkd5: Fastkd5<tm1.1(KOMP)Vlcg>/Fastkd5<tm1.1(KOMP)Vlcg>
- Ryr2: Ryr2<tm1b(KOMP)Wtsi>/Ryr2<tm1b(KOMP)Wtsi>
- Sec31a: Sec31a<em3(IMPC)H>/Sec31a<em3(IMPC)H>
- Cep57l1: Cep57l1<tm1b(KOMP)Wtsi>/Cep57l1<tm1b(KOMP)Wtsi>
- Kat8 (K(lysine) acetyltransferase 8): Kat8<em1(IMPC)Mbp>/Kat8<em1(IMPC)Mbp>
- Kin: Kin<em1(IMPC)J>/Kin<em1(IMPC)J>
- Prpf8: Prpf8<em1(IMPC)Bay>/Prpf8<em1(IMPC)Bay>
- Uqcrc1 (ubiquinol-cytochrome c reductase core protein 1): Uqcrc1<em1(IMPC)Bay>/Uqcrc1<em1(IMPC)Bay>
- Pigu: Pigu<tm1b(EUCOMM)Hmgu>/Pigu<tm1b(EUCOMM)Hmgu>
- Rapgef1: Rapgef1<tm1b(KOMP)Wtsi>/Rapgef1<tm1b(KOMP)Wtsi>
- Ttc4: Ttc4<em1(IMPC)Bay>/Ttc4<em1(IMPC)Bay>
- Rmp64: Nepro<tm1.1(KOMP)Vlcg>/Nepro<tm1.1(KOMP)Vlcg>
- Seh1l: Seh1l<tm1a(EUCOMM)Wtsi>/Seh1l<tm1a(EUCOMM)Wtsi>
- l7Rk1: l7Rk1/l7Rk1 PMID:2392122
- Cct8: Cct8<em1(IMPC)J>/Cct8<em1(IMPC)J>
- Slbp (stem-loop binding protein): Slbp<tm1.1(KOMP)Vlcg>/Slbp<tm1.1(KOMP)Vlcg>
- Uba2: Uba2<tm1a(KOMP)Wtsi>/Uba2<tm1a(KOMP)Wtsi>
- Tead1: Tead1<tm1a(KOMP)Wtsi>/Tead1<tm1a(KOMP)Wtsi>; Tead1<tm1b(KOMP)Wtsi>/Tead1<tm1b(KOMP)Wtsi>
- Klf7: Klf7<tm1b(EUCOMM)Hmgu>/Klf7<tm1b(EUCOMM)Hmgu>
- Ankrd11: Ankrd11<tm1b(EUCOMM)Wtsi>/Ankrd11<tm1b(EUCOMM)Wtsi>
- Rps27: Rps27<em1(IMPC)Bay>/Rps27<em1(IMPC)Bay>
- Spc25: Spc25<em1(IMPC)J>/Spc25<em1(IMPC)J>
- Brap: Brap<em1(IMPC)Mbp>/Brap<em1(IMPC)Mbp>
- Surf4 (surfeit gene 4): Surf4<em1(IMPC)J>/Surf4<em1(IMPC)J>
- Orc2: Orc2<em1(IMPC)J>/Orc2<em1(IMPC)J>
- Pts: Pts<tm1b(EUCOMM)Wtsi>/Pts<tm1b(EUCOMM)Wtsi>
- Tubgcp2: Tubgcp2<em1(IMPC)Tcp>/Tubgcp2<em1(IMPC)Tcp>; Tubgcp2<em1(IMPC)Bay>/Tubgcp2<em1(IMPC)Bay>
- Cog1: Cog1<em1(IMPC)Bay>/Cog1<em1(IMPC)Bay>
- Atp6v1b2: Atp6v1b2<tm1b(KOMP)Wtsi>/Atp6v1b2<tm1b(KOMP)Wtsi>
- Ncald (neurocalcin delta): Ncald<tm1Rsha>/Ncald<tm1Rsha> PMID:23088492
- Rbm25: Rbm25<em1(IMPC)J>/Rbm25<em1(IMPC)J>
- Gabrg2: Gabrg2<em1(IMPC)Mbp>/Gabrg2<em1(IMPC)Mbp>
- Sec13: Sec13<em1(IMPC)Hmgu>/Sec13<em1(IMPC)Hmgu>
- Slc39a10: Slc39a10<em1(IMPC)J>/Slc39a10<em1(IMPC)J>
- Alg14: Alg14<tm2b(EUCOMM)Hmgu>/Alg14<tm2b(EUCOMM)Hmgu>
- Cdc25a: Cdc25a<Gt(OST186277)Lex>/Cdc25a<Gt(OST186277)Lex>
- Ctdp1: Ctdp1<em1(IMPC)Kmpc>/Ctdp1<em1(IMPC)Kmpc>
- Nek9: Nek9<tm1a(EUCOMM)Wtsi>/Nek9<tm1a(EUCOMM)Wtsi>
- Fermt3 (fermitin family member 3): Fermt3<tm1b(KOMP)Wtsi>/Fermt3<tm1b(KOMP)Wtsi>
- Cramp1: Cramp1<em1(IMPC)Bay>/Cramp1<em1(IMPC)Bay>
- Lrr1: Lrr1<em1(IMPC)H>/Lrr1<em1(IMPC)H>
- Rbms1: Rbms1<tm1b(EUCOMM)Wtsi>/Rbms1<tm1b(EUCOMM)Wtsi>
- Gtf2h3: Gtf2h3<em1(IMPC)J>/Gtf2h3<em1(IMPC)J>
- Pik3c2a (phosphatidylinositol-4-phosphate 3-kinase catalytic subunit type 2 alpha): Pik3c2a<tm1b(EUCOMM)Hmgu>/Pik3c2a<tm1b(EUCOMM)Hmgu>
- Dok7: Dok7<tm1.1(KOMP)Vlcg>/Dok7<tm1.1(KOMP)Vlcg>
- Pold2: Pold2<tm1.1(KOMP)Vlcg>/Pold2<tm1.1(KOMP)Vlcg>
- Ube3b: Ube3b<em1(IMPC)Bay>/Ube3b<em1(IMPC)Bay>
- Tgds (TDP-glucose 4,6-dehydratase): Tgds<em1(IMPC)Mbp>/Tgds<em1(IMPC)Mbp>
- Med27: Med27<em1(IMPC)Bay>/Med27<em1(IMPC)Bay>
- Pkm: Pkm<em1(IMPC)Bay>/Pkm<em1(IMPC)Bay>
- Aurkaip1 (aurora kinase A interacting protein 1): Aurkaip1<em1(IMPC)Bay>/Aurkaip1<em1(IMPC)Bay>
- Tbx4: Tbx4<tm4b(EUCOMM)Wtsi>/Tbx4<tm4b(EUCOMM)Wtsi>
- Yju2: Yju2<tm1b(KOMP)Wtsi>/Yju2<tm1b(KOMP)Wtsi>
- Ngrn: Ngrn<tm1a(KOMP)Wtsi>/Ngrn<tm1a(KOMP)Wtsi>
- Frmd4a: Frmd4a<em1(IMPC)J>/Frmd4a<em1(IMPC)J>
- Gfpt1: Gfpt1<tm1b(EUCOMM)Wtsi>/Gfpt1<tm1b(EUCOMM)Wtsi>
- l4Jus23: l4Jus23/l4Jus23
- Prpf6: Prpf6<tm1.1(KOMP)Vlcg>/Prpf6<tm1.1(KOMP)Vlcg>
- Kri1: Kri1<em1(IMPC)J>/Kri1<em1(IMPC)J>
- Srrm2: Srrm2<em1(IMPC)Bay>/Srrm2<em1(IMPC)Bay>
- Orai1: Orai1<tm1b(EUCOMM)Hmgu>/Orai1<tm1b(EUCOMM)Hmgu>
- Smc6: Smc6<tm1b(EUCOMM)Hmgu>/Smc6<tm1b(EUCOMM)Hmgu>
- Cops9: Cops9<em1(IMPC)J>/Cops9<em1(IMPC)J>
- Bccip: Bccip<tm1b(EUCOMM)Hmgu>/Bccip<tm1b(EUCOMM)Hmgu>
- Mrpl23 (mitochondrial ribosomal protein L23): Mrpl23<tm2b(EUCOMM)Wtsi>/Mrpl23<tm2b(EUCOMM)Wtsi>
- Rcc1: Rcc1<em1(IMPC)Tcp>/Rcc1<em1(IMPC)Tcp>
- Atf4: Atf4<tm1(KOMP)Mbp>/Atf4<tm1(KOMP)Mbp>
- Fzd5: Fzd5<tm1.1(KOMP)Vlcg>/Fzd5<tm1.1(KOMP)Vlcg>
- Nras: Nras<tm1.1Emfu>/Nras<tm1.1Emfu> PMID:22876308; Nras<tm1b(EUCOMM)Hmgu>/Nras<tm1b(EUCOMM)Hmgu>
- Preb: Preb<em1(IMPC)J>/Preb<em1(IMPC)J>
- Chtop: Chtop<tm1a(EUCOMM)Wtsi>/Chtop<tm1a(EUCOMM)Wtsi>
- Luc7l3: Luc7l3<em1(IMPC)J>/Luc7l3<em1(IMPC)J>
- Pgls: Pgls<em1(IMPC)Bay>/Pgls<em1(IMPC)Bay>
- Rft1: Rft1<tm1b(KOMP)Wtsi>/Rft1<tm1b(KOMP)Wtsi>
- Adamts6: Adamts6<em1(IMPC)Mbp>/Adamts6<em1(IMPC)Mbp>
- Dlst: Dlst<em1(IMPC)Hmgu>/Dlst<em1(IMPC)Hmgu>
- Pgap2: Pgap2<tm1b(EUCOMM)Wtsi>/Pgap2<tm1b(EUCOMM)Wtsi>
- Nog: Nog<em1(IMPC)Mbp>/Nog<em1(IMPC)Mbp>
- Lgi4: Lgi4<tm1.1(KOMP)Vlcg>/Lgi4<tm1.1(KOMP)Vlcg>
- Mcrs1: Mcrs1<tm1.1(KOMP)Vlcg>/Mcrs1<tm1.1(KOMP)Vlcg>
- Nrbp1: Nrbp1<tm3b(EUCOMM)Wtsi>/Nrbp1<tm3b(EUCOMM)Wtsi>
- Glrx3: Glrx3<tm1.1(KOMP)Vlcg>/Glrx3<tm1.1(KOMP)Vlcg>
- Cep164: Cep164<tm1b(EUCOMM)Wtsi>/Cep164<tm1b(EUCOMM)Wtsi>
- Bclaf1: Bclaf1<tm1b(EUCOMM)Wtsi>/Bclaf1<tm1b(EUCOMM)Wtsi>
- Ndufaf8: Ndufaf8<em1(IMPC)Bay>/Ndufaf8<em1(IMPC)Bay>
- Smarcd3: Smarcd3<em1(IMPC)J>/Smarcd3<em1(IMPC)J>
- Slc39a4: Slc39a4<tm1.1(KOMP)Wtsi>/Slc39a4<tm1.1(KOMP)Wtsi>
- Pskh1: Pskh1<tm1b(EUCOMM)Wtsi>/Pskh1<tm1b(EUCOMM)Wtsi>
- Tgfbr1: Tgfbr1<tm1Dgen>/Tgfbr1<tm1Dgen>
- Ldha: Ldha<l7R2-1R>/Ldha<l7R2-1R> PMID:11792855
- Vps37d: Vps37d<tm2b(EUCOMM)Wtsi>/Vps37d<tm2b(EUCOMM)Wtsi>
- B2m: B2m<tm1b(EUCOMM)Wtsi>/B2m<tm1b(EUCOMM)Wtsi>
- Ctr9: Ctr9<tm1b(EUCOMM)Wtsi>/Ctr9<tm1b(EUCOMM)Wtsi>
- Tbce: Tbce<tm2b(EUCOMM)Hmgu>/Tbce<tm2b(EUCOMM)Hmgu>
- Tango6 (transport and golgi organization 6): Tango6<tm1b(EUCOMM)Hmgu>/Tango6<tm1b(EUCOMM)Hmgu>
- Slc22a17: Slc22a17<em1(IMPC)H>/Slc22a17<em1(IMPC)H>
- Cdc5l: Cdc5l<em1(IMPC)J>/Cdc5l<em1(IMPC)J>
- Rac1: Rac1<em1(IMPC)Mbp>/Rac1<em1(IMPC)Mbp>
- Ugcg: Ugcg<em1(IMPC)H>/Ugcg<em1(IMPC)H>
- Prpf38b: Prpf38b<tm1.1(KOMP)Vlcg>/Prpf38b<tm1.1(KOMP)Vlcg>
- Auts2: Auts2<em1(IMPC)Wtsi>/Auts2<em1(IMPC)Wtsi>
- Vangl2: Vangl2<em1(IMPC)Mbp>/Vangl2<em1(IMPC)Mbp>
- Ror2: Ror2<em1(IMPC)Mbp>/Ror2<em1(IMPC)Mbp>
- Scaf8: Scaf8<em1(IMPC)J>/Scaf8<em1(IMPC)J>
- Hspa5: Hspa5<tm1.1(KOMP)Vlcg>/Hspa5<tm1.1(KOMP)Vlcg>
- Suco (SUN domain containing ossification factor): Suco<em1(IMPC)Bay>/Suco<em1(IMPC)Bay>
- Cnnm2: Cnnm2<tm1.1(KOMP)Vlcg>/Cnnm2<tm1.1(KOMP)Vlcg>
- Atp5f1b: Atp5f1b<tm1b(EUCOMM)Hmgu>/Atp5f1b<tm1b(EUCOMM)Hmgu>
- Dbn1: Dbn1<tm1b(KOMP)Wtsi>/Dbn1<tm1b(KOMP)Wtsi>
- Hnrnpc: Hnrnpc<tm1b(EUCOMM)Hmgu>/Hnrnpc<tm1b(EUCOMM)Hmgu>
- Stat3: Stat3<tm4Vpo>/Stat3<tm4Vpo> PMID:20215508
- Dbr1: Dbr1<tm1.1(KOMP)Vlcg>/Dbr1<tm1.1(KOMP)Vlcg>
- Vps13d: Vps13d<tm1e.1(KOMP)Wtsi>/Vps13d<tm1e.1(KOMP)Wtsi>
- Lmf1: Lmf1<em1(IMPC)Bay>/Lmf1<em1(IMPC)Bay>
- Naa20: Naa20<em1(IMPC)Bay>/Naa20<em1(IMPC)Bay>
- Acan: Acan<tm1b(EUCOMM)Hmgu>/Acan<tm1b(EUCOMM)Hmgu>
- Bap1: Bap1<tm1a(EUCOMM)Hmgu>/Bap1<tm1a(EUCOMM)Hmgu>
- Tmem132a: Tmem132a<tm1b(KOMP)Wtsi>/Tmem132a<tm1b(KOMP)Wtsi>
- Shox2: Shox2<em1(IMPC)Bay>/Shox2<em1(IMPC)Bay>
- Ncbp1: Ncbp1<em1(IMPC)J>/Ncbp1<em1(IMPC)J>
- Pex6: Pex6<em1(IMPC)Tcp>/Pex6<em1(IMPC)Tcp>; Pex6<em1(IMPC)Bay>/Pex6<em1(IMPC)Bay>
- Lox: Lox<em1(IMPC)Mbp>/Lox<em1(IMPC)Mbp>
- Robo1: Robo1<em1(IMPC)Mbp>/Robo1<em1(IMPC)Mbp>
- Inpp5a: Inpp5a<Gt(OST50073)Lex>/Inpp5a<Gt(OST50073)Lex>; Inpp5a<em1(IMPC)Tcp>/Inpp5a<em1(IMPC)Tcp>
- Ints2: Ints2<tm1a(KOMP)Wtsi>/Ints2<tm1a(KOMP)Wtsi>
- Ctps1: Ctps1<em1(IMPC)Tcp>/Ctps1<em1(IMPC)Tcp>
- Nars1: Nars1<em1(IMPC)Bay>/Nars1<em1(IMPC)Bay>
- Lamtor1: Lamtor1<tm1b(KOMP)Wtsi>/Lamtor1<tm1b(KOMP)Wtsi>
- Actr8: Actr8<tm1.1(KOMP)Vlcg>/Actr8<tm1.1(KOMP)Vlcg>
- Bbs10 (Bardet-Biedl syndrome 10): Bbs10<tm1.1(KOMP)Vlcg>/Bbs10<tm1.1(KOMP)Vlcg>
- Zbtb34: Zbtb34<em1(IMPC)J>/Zbtb34<em1(IMPC)J>
- H13: H13<tm1b(KOMP)Wtsi>/H13<tm1b(KOMP)Wtsi> PMID:29539633
- Vps4a: Vps4a<tm1b(EUCOMM)Hmgu>/Vps4a<tm1b(EUCOMM)Hmgu>
- Atg13: Atg13<tm2b(EUCOMM)Hmgu>/Atg13<tm2b(EUCOMM)Hmgu>
- Ndufs6: Ndufs6<em1(IMPC)Bay>/Ndufs6<em1(IMPC)Bay>
- Foxp1: Foxp1<tm1b(KOMP)Wtsi>/Foxp1<tm1b(KOMP)Wtsi>
- Casz1: Casz1<tm1b(EUCOMM)Hmgu>/Casz1<tm1b(EUCOMM)Hmgu>
- Stx3: Stx3<tm1.1(KOMP)Vlcg>/Stx3<tm1.1(KOMP)Vlcg>
- Ppp6c: Ppp6c<tm1b(EUCOMM)Hmgu>/Ppp6c<tm1b(EUCOMM)Hmgu>
- Wars2 (tryptophanyl tRNA synthetase 2 (mitochondrial)): Wars2<tm1.1(KOMP)Vlcg>/Wars2<tm1.1(KOMP)Vlcg>
- Ddx59 (DEAD box helicase 59): Ddx59<em1(IMPC)J>/Ddx59<em1(IMPC)J>
- Adgrg6: Adgrg6<tm1Lex>/Adgrg6<tm1Lex> PMID:21613327
- Nalcn: Nalcn<em1(IMPC)Mbp>/Nalcn<em1(IMPC)Mbp>
- Dpy30: Dpy30<tm1a(KOMP)Wtsi>/Dpy30<tm1a(KOMP)Wtsi>
- Folr1 (folate receptor alpha): Folr1<tm1.1(KOMP)Vlcg>/Folr1<tm1.1(KOMP)Vlcg>
- Spta1: Spta1<em1(IMPC)Bay>/Spta1<em1(IMPC)Bay>
- Tube1: Tube1<em1(IMPC)Hmgu>/Tube1<em1(IMPC)Hmgu>
- Cdc23: Cdc23<em1(IMPC)J>/Cdc23<em1(IMPC)J>
- Slc6a5: Slc6a5<tm1.1(KOMP)Vlcg>/Slc6a5<tm1.1(KOMP)Vlcg>
- Dnmt1: Dnmt1<MommeD2>/Dnmt1<MommeD2> PMID:15890782
- Uggt1 (UDP-glucose glycoprotein glucosyltransferase 1): Uggt1<em1(IMPC)Mbp>/Uggt1<em1(IMPC)Mbp>
- Utp6 (UTP6 small subunit processome component): Utp6<em1(IMPC)Bay>/Utp6<em1(IMPC)Bay>
- Cbr4: Cbr4<em1(IMPC)Bay>/Cbr4<em1(IMPC)Bay>
- Lipt2: Lipt2<em1(IMPC)Bay>/Lipt2<em1(IMPC)Bay>
- Ednra: Ednra<tm1b(EUCOMM)Hmgu>/Ednra<tm1b(EUCOMM)Hmgu>
- Pex26: Pex26<tm1.1(KOMP)Vlcg>/Pex26<tm1.1(KOMP)Vlcg>
- Bub1: Bub1<em1(IMPC)Bay>/Bub1<em1(IMPC)Bay>
- Ndufa10: Ndufa10<tm1e.1(EUCOMM)Hmgu>/Ndufa10<tm1e.1(EUCOMM)Hmgu>
- Hkdc1: Hkdc1<tm1a(KOMP)Wtsi>/Hkdc1<tm1a(KOMP)Wtsi> PMID:27459389
- Cdip1: Cdip1<tm1.1(KOMP)Vlcg>/Cdip1<tm1.1(KOMP)Vlcg>
- Ttl (tubulin tyrosine ligase): Ttl<tm1b(EUCOMM)Wtsi>/Ttl<tm1b(EUCOMM)Wtsi>
- Anapc10: Anapc10<em1(IMPC)J>/Anapc10<em1(IMPC)J>
- Cep135: Cep135<em1(IMPC)J>/Cep135<em1(IMPC)J>
- Atpaf2: Atpaf2<tm1a(KOMP)Wtsi>/Atpaf2<tm1a(KOMP)Wtsi>
- Maf: Maf<em1(IMPC)Mbp>/Maf<em1(IMPC)Mbp>
- Eny2: Eny2<em1(IMPC)Bay>/Eny2<em1(IMPC)Bay>
- Sarnp: Sarnp<tm1b(EUCOMM)Hmgu>/Sarnp<tm1b(EUCOMM)Hmgu>
- Ddi2: Ddi2<tm1b(EUCOMM)Hmgu>/Ddi2<tm1b(EUCOMM)Hmgu>
- Rps20: Rps20<em1(IMPC)Bay>/Rps20<em1(IMPC)Bay>
- Uqcr10: Uqcr10<em2(IMPC)Bay>/Uqcr10<em2(IMPC)Bay>
- Rbfox1: Rbfox1<tm1b(KOMP)Wtsi>/Rbfox1<tm1b(KOMP)Wtsi>
- Cdk8: Cdk8<tm1b(EUCOMM)Hmgu>/Cdk8<tm1b(EUCOMM)Hmgu>
- Ralgapb: Ralgapb<tm1a(KOMP)Wtsi>/Ralgapb<tm1a(KOMP)Wtsi>
- Fsd1l: Fsd1l<em1(IMPC)Bay>/Fsd1l<em1(IMPC)Bay>
- Sox9: Sox9<tm4Tlu>/Sox9<+> PMID:21484342
- Tmem17 (transmembrane protein 17): Tmem17<em1(IMPC)Kmpc>/Tmem17<em1(IMPC)Kmpc>
- Greb1l: Greb1l<em1(IMPC)J>/Greb1l<em1(IMPC)J>
- Rexo1: Rexo1<em1(IMPC)J>/Rexo1<em1(IMPC)J>
- Polr1a: Polr1a<tm1b(EUCOMM)Hmgu>/Polr1a<tm1b(EUCOMM)Hmgu>
- Slc12a5: Slc12a5<em1(IMPC)Mbp>/Slc12a5<em1(IMPC)Mbp>
- MommeD3: MommeD3/MommeD3 PMID:15890782
- Alkbh4: Alkbh4<tm1.1Geno>/Alkbh4<tm1.1Geno> PMID:23673617
- Htt: Htt<tm8Mem>/Htt<tm8Mem> PMID:11709539; Htt<em1(IMPC)H>/Htt<em1(IMPC)H>
- l11Jus25: l11Jus25/l11Jus25 PMID:12955145
- Slc6a11: Slc6a11<tm1Dgen>/Slc6a11<tm1Dgen>
- Tarbp2: Tarbp2<tm1.2Dzw>/Tarbp2<tm1.2Dzw> PMID:26029872
- Tmem115: Tmem115<tm1(KOMP)Vlcg>/Tmem115<tm1(KOMP)Vlcg>
- Sfr1: Sfr1<em1(IMPC)Mbp>/Sfr1<em1(IMPC)Mbp>
- Rab1a: Rab1a<tm1b(KOMP)Wtsi>/Rab1a<tm1b(KOMP)Wtsi>
- Rsf1: Rsf1<tm1b(EUCOMM)Wtsi>/Rsf1<tm1b(EUCOMM)Wtsi>
- Nalf1: Nalf1<em1(IMPC)H>/Nalf1<em1(IMPC)H>
- Sec61g: Sec61g<em1(IMPC)J>/Sec61g<em1(IMPC)J>
- Gls: Gls<em1(IMPC)H>/Gls<em1(IMPC)H>
- Kdg4: Mrps36<em1(IMPC)Bay>/Mrps36<em1(IMPC)Bay>
- Cbx2: Cbx2<tm1b(KOMP)Wtsi>/Cbx2<tm1b(KOMP)Wtsi>
- Enpp2: Enpp2<tm1Lex>/Enpp2<tm1Lex>
- Zwilch (zwilch kinetochore protein): Zwilch<tm1.1(KOMP)Vlcg>/Zwilch<tm1.1(KOMP)Vlcg>
- Mrpl22: Mrpl22<tm1b(KOMP)Mbp>/Mrpl22<tm1b(KOMP)Mbp>
- Sdhb: Sdhb<tm1b(EUCOMM)Hmgu>/Sdhb<tm1b(EUCOMM)Hmgu>
- Ebna1bp2: Ebna1bp2<em1(IMPC)Tcp>/Ebna1bp2<em1(IMPC)Tcp>
- Pnkp: Pnkp<em1(IMPC)Mbp>/Pnkp<em1(IMPC)Mbp>
- Exoc8: Exoc8<tm1.1(KOMP)Vlcg>/Exoc8<tm1.1(KOMP)Vlcg>
- Hgs: Hgs<tm1b(EUCOMM)Wtsi>/Hgs<tm1b(EUCOMM)Wtsi>
- Cmip: Cmip<tm1a(EUCOMM)Wtsi>/Cmip<tm1a(EUCOMM)Wtsi>
- Taf12: Taf12<em1(IMPC)Mbp>/Taf12<em1(IMPC)Mbp>
- Cwc22: Cwc22<em1(IMPC)Mbp>/Cwc22<em1(IMPC)Mbp>
- Tsc2: Tsc2<tm1Kcess>/Tsc2<tm1Kcess> PMID:23359422
- Coasy: Coasy<em1(IMPC)H>/Coasy<em1(IMPC)H>
- Mprip: Mprip<em1(IMPC)J>/Mprip<em1(IMPC)J>
- Thbd: Thbd<tm1.1(KOMP)Vlcg>/Thbd<tm1.1(KOMP)Vlcg>
- Kansl3: Kansl3<em1(IMPC)J>/Kansl3<em1(IMPC)J>
- Alg11: Alg11<tm1.1(KOMP)Vlcg>/Alg11<tm1.1(KOMP)Vlcg>
- Slc13a4: Slc13a4<em1(IMPC)Hmgu>/Slc13a4<em1(IMPC)Hmgu>
- Shc1: Shc1<tm1Lex>/Shc1<tm1Lex>
- Slc40a1: Slc40a1<tm1b(EUCOMM)Hmgu>/Slc40a1<tm1b(EUCOMM)Hmgu>
- jg: jg/jg
- Sfswap: Sfswap<em1(IMPC)J>/Sfswap<em1(IMPC)J>
- Pax4: Pax4<tm1b(EUCOMM)Hmgu>/Pax4<tm1b(EUCOMM)Hmgu>
- Lias (lipoic acid synthetase): Lias<Gt(OST266609)Lex>/Lias<Gt(OST266609)Lex>
- Exosc7: Exosc7<em1(IMPC)Bay>/Exosc7<em1(IMPC)Bay>
- Mybbp1a (MYB binding protein (P160) 1a): Mybbp1a<tm1b(EUCOMM)Hmgu>/Mybbp1a<tm1b(EUCOMM)Hmgu>
- Serpinc1: Serpinc1<Gt(OST17473)Lex>/Serpinc1<Gt(OST17473)Lex>
- Pmm2: Pmm2<tm1b(EUCOMM)Hmgu>/Pmm2<tm1b(EUCOMM)Hmgu>
- Usp32: Usp32<em1(IMPC)Mhzh>/Usp32<em1(IMPC)Mhzh>
- Lipt1 (lipoyltransferase 1): Lipt1<em1(IMPC)Bay>/Lipt1<em1(IMPC)Bay>
- Rprd2: Rprd2<em1(IMPC)J>/Rprd2<em1(IMPC)J>
- Pccb: Pccb<tm1.1(KOMP)Vlcg>/Pccb<tm1.1(KOMP)Vlcg>
- Afg2b: Afg2b<em1(IMPC)Bay>/Afg2b<em1(IMPC)Bay>
- Prtg: Prtg<em1(IMPC)Bay>/Prtg<em1(IMPC)Bay>
- Prpf3: Prpf3<tm1b(KOMP)Wtsi>/Prpf3<tm1b(KOMP)Wtsi>
- Lef1: Lef1<tm1.1(KOMP)Vlcg>/Lef1<tm1.1(KOMP)Vlcg>
- l1Rk7: l1Rk7/l1Rk7 PMID:2392122
- L3mbtl3 (L3MBTL3 histone methyl-lysine binding protein): L3mbtl3<em2(IMPC)Tcp>/L3mbtl3<em2(IMPC)Tcp>
- Jmjd6: Jmjd6<tm1b(EUCOMM)Wtsi>/Jmjd6<tm1b(EUCOMM)Wtsi>
- Uqcrq: Uqcrq<tm1b(EUCOMM)Hmgu>/Uqcrq<tm1b(EUCOMM)Hmgu>
- Phf14: Phf14<em1(IMPC)Hmgu>/Phf14<em1(IMPC)Hmgu>
- Mocs2: Mocs2<tm1b(EUCOMM)Wtsi>/Mocs2<tm1b(EUCOMM)Wtsi>
- Cenpo: Cenpo<tm1b(KOMP)Mbp>/Cenpo<tm1b(KOMP)Mbp>
- Med25: Med25<tm1b(KOMP)Wtsi>/Med25<tm1b(KOMP)Wtsi>
- Spint1: Spint1<tm1b(EUCOMM)Wtsi>/Spint1<tm1b(EUCOMM)Wtsi>
- Vars2: Vars2<em1(IMPC)Bay>/Vars2<em1(IMPC)Bay>
- Coq8b: Coq8b<tm1b(EUCOMM)Hmgu>/Coq8b<tm1b(EUCOMM)Hmgu>
- Dync2i1: Dync2i1<em1(IMPC)Tcp>/Dync2i1<em1(IMPC)Tcp>
- Polr2j: Polr2j<em1(IMPC)Bay>/Polr2j<em1(IMPC)Bay>
- Coq2: Coq2<tm1b(EUCOMM)Hmgu>/Coq2<tm1b(EUCOMM)Hmgu>
- Mllt10: Mllt10<em1(IMPC)Mbp>/Mllt10<em1(IMPC)Mbp>
- Slc25a15: Slc25a15<tm1b(EUCOMM)Hmgu>/Slc25a15<tm1b(EUCOMM)Hmgu>
- Mab21l2: Mab21l2<em1(IMPC)Mbp>/Mab21l2<em1(IMPC)Mbp>
- Bmi1: Bmi1<tm1.1(KOMP)Vlcg>/Bmi1<tm1.1(KOMP)Vlcg>
- Tbcc: Tbcc<em1(IMPC)J>/Tbcc<em1(IMPC)J>
- Pou1f1: Pou1f1<em1(IMPC)Bay>/Pou1f1<em1(IMPC)Bay>
- Srbd1: Srbd1<em1(IMPC)J>/Srbd1<em1(IMPC)J>
- Cdsn: Cdsn<tm1b(EUCOMM)Hmgu>/Cdsn<tm1b(EUCOMM)Hmgu>
- Lrp1b: Lrp1b<tm1Wtsi>/Lrp1b<tm1Wtsi> PMID:20383322
- Usp22 (ubiquitin specific peptidase 22): Usp22<tm1a(KOMP)Wtsi>/Usp22<tm1a(KOMP)Wtsi>; Usp22<tm1b(KOMP)Wtsi>/Usp22<tm1b(KOMP)Wtsi>
- Usb1: Usb1<em1(IMPC)Bay>/Usb1<em1(IMPC)Bay>
- Midn: Midn<em1(IMPC)Bay>/Midn<em1(IMPC)Bay>
- Cog3: Cog3<tm1b(EUCOMM)Hmgu>/Cog3<tm1b(EUCOMM)Hmgu>
- Dpf2: Dpf2<tm1b(EUCOMM)Hmgu>/Dpf2<tm1b(EUCOMM)Hmgu>
- Sinhcaf (SIN3-HDAC complex associated factor): Sinhcaf<em1(IMPC)Ccpcz>/Sinhcaf<em1(IMPC)Ccpcz>
- Nme6: Nme6<tm1.1(KOMP)Vlcg>/Nme6<tm1.1(KOMP)Vlcg>
- Wdr33: Wdr33<em1(IMPC)Tcp>/Wdr33<em1(IMPC)Tcp>
- Thg1l: Thg1l<tm1b(EUCOMM)Wtsi>/Thg1l<tm1b(EUCOMM)Wtsi>
- Prpf31: Prpf31<tm1.1Bha>/Prpf31<tm1.1Bha> PMID:19578015; Prpf31<tm1a(EUCOMM)Wtsi>/Prpf31<tm1a(EUCOMM)Wtsi>
- Dhx16: Dhx16<tm1b(EUCOMM)Wtsi>/Dhx16<tm1b(EUCOMM)Wtsi>
- Fbxw18: Fbxw18<em1(IMPC)Ccpcz>/Fbxw18<em1(IMPC)Ccpcz>
- Ndufb5: Ndufb5<em1(IMPC)Bay>/Ndufb5<em1(IMPC)Bay>
- Rgp1: Rgp1<tm1.1(KOMP)Vlcg>/Rgp1<tm1.1(KOMP)Vlcg>
- Nup98: Nup98<em1(IMPC)Bay>/Nup98<em1(IMPC)Bay>
- Adat2: Adat2<em1(IMPC)J>/Adat2<em1(IMPC)J>
- Dhcr7: Dhcr7<em1(IMPC)Mbp>/Dhcr7<em1(IMPC)Mbp>
- Riok1: Riok1<em1(IMPC)J>/Riok1<em1(IMPC)J>
- Mon2: Mon2<em1(IMPC)J>/Mon2<em1(IMPC)J>
- Rsph3b: Rsph3b<tm1b(KOMP)Wtsi>/Rsph3b<tm1b(KOMP)Wtsi>
- Tctn1: Tctn1<em1(IMPC)Mbp>/Tctn1<em1(IMPC)Mbp>
- Mdh1 (malate dehydrogenase 1, NAD (soluble)): Mdh1<em1(IMPC)Bay>/Mdh1<em1(IMPC)Bay>
- Atrnl1: Atrnl1<em1(IMPC)Hmgu>/Atrnl1<em1(IMPC)Hmgu>
- Oca2: Oca2<p-12DTR>/Oca2<p-12DTR> PMID:8601493
- Smg5: Smg5<em1(IMPC)Mbp>/Smg5<em1(IMPC)Mbp>
- Atp5pb (ATP synthase peripheral stalk-membrane subunit b): Atp5pb<tm1b(EUCOMM)Wtsi>/Atp5pb<tm1b(EUCOMM)Wtsi>
